# SAfit2

Organism: Homo sapiens
Source: Probes & Drugs

Targets (7):
- TMEM97 (transmembrane protein 97): biochemical pActivity 6.65
- FKBP1B (FKBP prolyl isomerase 1B): biochemical pActivity 7.41; cellular pActivity 7.1
- HRH4 (histamine receptor H4): biochemical pActivity 5.47
- FKBP1A (FKBP prolyl isomerase 1A): biochemical pActivity 6.93; cellular pActivity 6.04
- FKBP2 (FKBP prolyl isomerase 2): biochemical pActivity 5.98
- FKBP5 (FKBP prolyl isomerase 5): inhibitor, antagonist; biochemical pActivity 8.22; cellular pActivity 6.51
- FKBP4 (FKBP prolyl isomerase 4): cellular pActivity 5.85
